# retinoid metabolic process

Organism: Homo sapiens
Source: Gene Ontology annotations
Aspect: biological process
Evidence codes: IBA biological aspect of ancestor; IDA direct assay; IEA electronic annotation; IMP mutant phenotype; ISS sequence or structural similarity; TAS traceable author statement

The chemical reactions and pathways involving retinoids, any member of a class of isoprenoids that contain or are derived from four prenyl groups linked head-to-tail. Retinoids include retinol and retinal and structurally similar natural derivatives or synthetic compounds, but need not have vitamin A activity.

Genes annotated directly (14):
- ADH4 (alcohol dehydrogenase 4 (class II), pi polypeptide): involved in, IDA PMID:15369820
- BCO1 (beta-carotene oxygenase 1): involved in, IDA PMID:11401432; IEA
- ALDH1A1 (aldehyde dehydrogenase 1 family member A1): involved in, ISS
- RDH5 (retinol dehydrogenase 5): involved in, IDA PMID:9931293; TAS; IBA; IEA
- AKR1B10 (aldo-keto reductase family 1 member B10): involved in, IDA PMID:12732097; TAS
- DHRS3 (dehydrogenase/reductase 3): involved in, TAS; IBA
- ADH7 (alcohol dehydrogenase 7 (class IV), mu or sigma polypeptide): involved in, IDA PMID:16787387; IDA PMID:9600267; IEA
- ADH1B (alcohol dehydrogenase 1B (class I), beta polypeptide): involved in, IDA PMID:15369820; IDA PMID:16787387
- AKR1B1 (aldo-keto reductase family 1 member B): involved in, IMP PMID:12732097
- ABCA4 (ATP binding cassette subfamily A member 4): involved in, TAS; ISS
- RARRES2 (retinoic acid receptor responder 2): involved in, IDA PMID:9204961
- RDH11 (retinol dehydrogenase 11): involved in, IDA PMID:12226107; TAS
- RPE65 (retinoid isomerohydrolase RPE65): involved in, IDA PMID:25112876; TAS
- RGR (retinal G protein coupled receptor): involved in, IMP PMID:18474598; ISS; IEA

Genes annotated directly: involved in, IEA (5):
- CLPS (colipase)
- DGAT1 (diacylglycerol O-acyltransferase 1)
- LDLR (low density lipoprotein receptor)
- LPL (lipoprotein lipase)
- RETSAT (retinol saturase)

Genes annotated directly: involved in, TAS; IEA (7):
LRAT, LRP1, LRP2, PNLIP, RBP2, RBP4, TTR

Genes annotated directly: involved in, TAS (13):
- AKR1C1 (aldo-keto reductase family 1 member C1)
- AKR1C3 (aldo-keto reductase family 1 member C3)
- AKR1C4 (aldo-keto reductase family 1 member C4)
- APOE (apolipoprotein E)
- APOM (apolipoprotein M)
- AWAT2 (acyl-CoA wax alcohol acyltransferase 2)
- CYP4V2 (cytochrome P450 family 4 subfamily V member 2)
- LRP8 (LDL receptor related protein 8)
- PLB1 (phospholipase B1)
- RBP1 (retinol binding protein 1)
- RBP3 (retinol binding protein 3)
- RDH10 (retinol dehydrogenase 10)
- RDH12 (retinol dehydrogenase 12)

Further genes annotated to more specific terms (52):
ADH1A, CYP1A2, LIPE, RDH16, SDR9C7, DGAT2, ADH6, UGT1A9, ALDH1A2, SDR16C5, PNPLA2, DHRS9, MOGAT3, RDH8, CYP2C8, RLBP1, CES1, ADH1C, DHRS4L1, CYP1B1, RDH14, ALDH1A3, CES1P1, PNPLA4, SCPEP1,
CEL, UGT1A7, ALDH8A1, CYP26B1, AKR1B15, UGT1A1, UGT1A8, CYP3A7, DHRS4L2, CYP1A1, CYP3A4, CYP26A1, CYP3A5, AOX1, CYP27C1, CES2, BCO2, CYP2C18, RDH13, CYP2S1, DHRS4, CYP26C1, CYP2W1, CYP2D6, UGT1A3,
DHRS7, HSD17B6

Identifier: GO:0001523
Synonyms: retinoid metabolism
Parent terms: is a diterpenoid metabolic process
Child terms with annotated genes: vitamin A metabolic process (7); retinol metabolic process (56); retinoic acid metabolic process (32); retinal metabolic process (17)
